Compound: VEMURAFENIB
Species: Homo sapiens
Database: Probes & Drugs

Targets (28):
- ABCB11 (ATP binding cassette subfamily B member 11): biochemical pActivity 4.43
- ADORA3 (adenosine A3 receptor): biochemical pActivity 4.75
- ARAF (A-Raf proto-oncogene, serine/threonine kinase): biochemical pActivity 8.68; cellular pActivity 5.98
- ASPH (aspartate beta-hydroxylase): biochemical pActivity 4.86
- BRAF (B-Raf proto-oncogene, serine/threonine kinase): inhibitor; biochemical pActivity 7.77; cellular pActivity 7.0; drug target
- CHRM1 (cholinergic receptor muscarinic 1): biochemical pActivity 5.95
- CHRM2 (cholinergic receptor muscarinic 2): biochemical pActivity 5.8
- CHRM3 (cholinergic receptor muscarinic 3): biochemical pActivity 5.4
- EGFR (epidermal growth factor receptor): biochemical pActivity 7.32
- FECH (ferrochelatase): biochemical pActivity 5.85; cellular pActivity 5.3
- KDR (kinase insert domain receptor): biochemical pActivity 6.44
- KRAS (KRas proto-oncogene, GTPase): cellular pActivity 4.78
- MAP2K1 (mitogen-activated protein kinase kinase 1): biochemical pActivity 5.82
- MAP2K2 (mitogen-activated protein kinase kinase 2): biochemical pActivity 5.82
- MAP2K4 (mitogen-activated protein kinase kinase 4): biochemical pActivity 8.09
- MAP2K5 (mitogen-activated protein kinase kinase 5): biochemical pActivity 6.13
- MAP3K20 (mitogen-activated protein kinase kinase kinase 20): biochemical pActivity 7.45; cellular pActivity 7.57
- MAP4K5 (mitogen-activated protein kinase kinase kinase kinase 5): biochemical pActivity 5.75
- NEK11 (NIMA related kinase 11): biochemical pActivity 6.72
- NEK2 (NIMA related kinase 2): biochemical pActivity 5.3
- PGR (progesterone receptor): biochemical pActivity 4.64
- PTK6 (protein tyrosine kinase 6): biochemical pActivity 5.85
- RAF1 (Raf-1 proto-oncogene, serine/threonine kinase): inhibitor; biochemical pActivity 6.85
- RET (ret proto-oncogene): biochemical pActivity 8.32
- RIPK2 (receptor interacting serine/threonine kinase 2): biochemical pActivity 6.37
- RIPK3 (receptor interacting serine/threonine kinase 3): biochemical pActivity 5.68
- TGFBR2 (transforming growth factor beta receptor 2): biochemical pActivity 5.47
- TNK2 (tyrosine kinase non receptor 2): biochemical pActivity 7.72
